# Caspase activation via extrinsic apoptotic signalling pathway

Organism: Homo sapiens
Source: Harmonizome dataset Reactome Pathways 2024
Set type: pathway
Association: protein-pathway associations from curated pathways
Measurement: association by literature curation

Genes (26):
- CASP9 (caspase 9)
- RIPK1 (receptor interacting serine/threonine kinase 1)
- TICAM2 (TIR domain containing adaptor molecule 2)
- CFLAR (CASP8 and FADD like apoptosis regulator)
- DAPK3 (death associated protein kinase 3)
- FAS (Fas cell surface death receptor)
- APPL1 (adaptor protein, phosphotyrosine interacting with PH domain and leucine zipper 1)
- MAGED1 (MAGE family member D1)
- TRAF2 (TNF receptor associated factor 2)
- FADD (Fas associated via death domain)
- TRADD (TNFRSF1A associated via death domain)
- CASP3 (caspase 3)
- DAPK1 (death associated protein kinase 1)
- TNFSF10 (TNF superfamily member 10)
- LY96 (lymphocyte antigen 96)
- DAPK2 (death associated protein kinase 2)
- TICAM1 (TIR domain containing adaptor molecule 1)
- TLR4 (toll like receptor 4)
- CD14 (CD14 molecule)
- TNFRSF10A (TNF receptor superfamily member 10a)
- CASP8 (caspase 8)
- UNC5B (unc-5 netrin receptor B)
- DCC (DCC netrin 1 receptor)
- TNFRSF10B (TNF receptor superfamily member 10b)
- UNC5A (unc-5 netrin receptor A)
- FASLG (Fas ligand)

Link: https://reactome.org/PathwayBrowser/#/R-HSA-5357769
